homoserine O-acetyltransferase activity
Candida tropicalis MYA-3404, Gene Ontology annotations

Catalysis of the reaction: L-homoserine + acetyl-CoA = O-acetyl-L-homoserine + CoA.

Identifier: GO:0004414
Parent terms: is a O-acetyltransferase activity
Aspect: molecular function
Evidence codes: IEA electronic annotation

Genes annotated directly (2):
- CTRG_03485 (uncharacterized protein): enables, IEA
- MET2 (homoserine O-acetyltransferase): enables, IEA
